corneal endothelial dystrophy
Rattus norvegicus, Alliance of Genome Resources disease annotations

A corneal dystrophy that affects the corneal endothelium and/or the descemet membrane.

Identifier: DOID:0060443
Synonyms: dystrophy of corneal endothelium; endothelial dystrophy
Parent terms: is a corneal dystrophy
Child terms with annotated genes: congenital hereditary endothelial dystrophy of cornea (1); Fuchs' endothelial dystrophy (9)
Evidence codes: IEA electronic annotation

Associated genes (1):
- Prdx3 (peroxiredoxin 3): implicated via orthology, IEA based on PRDX3 (Hsa)

Further genes annotated to more specific terms (9):
- Agbl1 (AGBL carboxypeptidase 1)
- C3 (complement C3)
- Cdkn1a (cyclin-dependent kinase inhibitor 1A)
- Clu (clusterin)
- Col8a2 (collagen type VIII alpha 2 chain)
- Loxhd1 (lipoxygenase homology PLAT domains 1)
- Slc4a11 (solute carrier family 4 member 11)
- Tcf4 (transcription factor 4)
- Zeb1 (zinc finger E-box binding homeobox 1)
